Phenotype: ataxia
Species: Mus musculus
Database: Mouse Genome Informatics, Mammalian Phenotype annotations of single-gene genotypes
Description: inability to coordinate voluntary muscular movements
Identifier: MP:0001393
Parent terms: is a abnormal motor coordination/balance; is a abnormal locomotor coordination

Genes whose perturbation gives this phenotype (295):
- 2310039L15Rik: 2310039L15Rik<Tg(Prnp-SNCA*A53T)23Mkle>/2310039L15Rik<+> PMID:12084935
- 2310061I04Rik: 2310061I04Rik<m1Ifd>/2310061I04Rik<m1Ifd> PMID:39631040
- Aars1: Aars1<sti>/Aars1<sti> PMID:16906134
- Abcd2: Abcd2<tm1Apuj>/Abcd2<tm1Apuj> PMID:16223892
- Abhd12: Abhd12<tm1Crv>/Abhd12<tm1Crv> PMID:23297193
- Acbd5: Acbd5<tm1a(EUCOMM)Wtsi>/Acbd5<tm1a(EUCOMM)Wtsi> PMID:33244184
- Acp2 (acid phosphatase 2, lysosomal): Acp2<nax>/Acp2<nax> PMID:15503243
- Adam22: Adam22<tm1Sag>/Adam22<tm1Sag> PMID:15876356
- Adam23: Adam23<Gt(KST021)Byg>/Adam23<Gt(KST021)Byg> PMID:11431694
- Aff1: Aff1<Rob>/Aff1<+> PMID:12629167
- ag: ag/ag
- Aga: Aga<tm1Vk>/Aga<tm1Vk> PMID:9777961
- Agtpbp1: Agtpbp1<pcd>/Agtpbp1<pcd> PMID:1061118; Agtpbp1<pcd-3J>/Agtpbp1<pcd-3J> PMID:11884758; Agtpbp1<pcd-Tg(Dhfr)1Jwg>/Agtpbp1<pcd-Tg(Dhfr)1Jwg> PMID:2726749; 9 more
- Aifm1: Aifm1<Hq>/Aifm1<Hq> PMID:18791645; Aifm1<Hq>/Y PMID:18791645
- Aldh5a1: Aldh5a1<tm1Kmg>/Aldh5a1<tm1Kmg> PMID:11544478
- Ank3: Ank3<tm1Bnt>/Ank3<tm1Bnt> PMID:9832557
- Ankfy1: Ankfy1<Gt(RRE069)Byg>/Ankfy1<+> PMID:28588446
- Arcn1: Arcn1<nur17>/Arcn1<nur17> PMID:20502676
- Arhgap10: Arhgap10<m1Anu>/Arhgap10<m1Anu>
- Arsa: Arsa<tm1Gie>/Arsa<tm1Gie> PMID:10505624
- Art4: Do/Do<+>
- Aspa: Aspa<nur7>/Aspa<nur7> PMID:18987190; Aspa<tm1Mata>/Aspa<tm1Mata> PMID:10894262; Aspa<deaf14>/Aspa<deaf14> PMID:24682784
- Atcay: Atcay<ji>/Atcay<ji>; Atcay<ji-hes>/Atcay<ji-hes> PMID:14556008; Atcay<ji>/Atcay<ji> PMID:14556008; 2 more
- Atf2: Atf2<tm1Glm>/Atf2<tm1Glm> PMID:8538792
- Atm: Atm<tm1.1Mmpl>/Atm<tm1.1Mmpl> PMID:26310626
- Atp1a3 (ATPase, Na+/K+ transporting, alpha 3 polypeptide): Atp1a3<tm1Ute>/Atp1a3<+> PMID:25523819
- Atp2b2: Atp2b2<dfw-2J>/Atp2b2<dfw-2J> PMID:9325047; Atp2b2<jog>/Atp2b2<jog> PMID:16880690; Atp2b2<tm1Ges>/Atp2b2<tm1Ges> PMID:9668038; 4 more
- Atp6v0a1: Atp6v0a1<em2Hisa>/Atp6v0a1<em2Hisa> PMID:33833240
- Atp7a: Atp7a<Mo-ms>/Y PMID:20831904; Atp7a<Mo-ml>/Y PMID:9166584; Atp7a<Mo-ml>/Y
- Atp7b (ATPase, copper transporting, beta polypeptide): Atp7b<tm1Tcg>/Atp7b<tm1Tcg> PMID:10441329; Atp7b<tx>/Atp7b<tx> PMID:6863890
- Atp8a2: Atp8a2<agil>/Atp8a2<agil>; Atp8a2<wl>/Atp8a2<wl>; Atp8a2<wl>/Atp8a2<+>; 2 more
- Atxn1: Atxn1<tm1Hzo>/Atxn1<+> PMID:12086639; Atxn1<tm1Hzo>/Atxn1<+> PMID:17322884
- Atxn7 (ataxin 7): Atxn7<tm1Hzo>/Atxn7<+> PMID:12575948; Atxn7<tm1Hzo>/Atxn7<+> PMID:22002997; Atxn7<tm1Hzo>/Atxn7<tm1Hzo> PMID:22002997
- awg: awg<Tg(GBts1env)832Pkw>/awg<Tg(GBts1env)832Pkw>
- Bdnf: Bdnf<tm1Lfr>/Bdnf<tm1Lfr> PMID:8137432
- bella: bella/bella PMID:22028674
- Bloc1s6: Bloc1s6<pa>/Bloc1s6<pa> PMID:5559839
- Bmi1: Bmi1<tm1Brn>/Bmi1<tm1Brn> PMID:7926765; Bmi1<tm1Brn>/Bmi1<tm1Brn> PMID:18366140
- Borcs7: Borcs7<Q87X>/Borcs7<Q87X> PMID:30067980
- Bsn: Bsn<tm1Gund>/Bsn<tm1Gund> PMID:12628169
- C9orf72: C9orf72<tm1Eggn>/C9orf72<+> PMID:27412785
- Ca8: Car8<wdl>/Car8<wdl> PMID:16118194
- Cacna1a: Cacna1a<rkr>/Cacna1a<rkr> PMID:11160387; Cacna1a<tg-rol>/Cacna1a<tg-rol> PMID:12040045; Cacna1a<tg>/Cacna1a<tg> PMID:12040045; 21 more
- Cacna1g: Cacna1g<em1Ftan>/Cacna1g<em1Ftan> PMID:31229688; Cacna1g<em1Ftan>/Cacna1g<+> PMID:31229688
- Cacna2d2: Cacna2d2<ent>/Cacna2d2<ent> PMID:14660671; Cacna2d2<tm1Svi>/Cacna2d2<tm1Svi> PMID:15331424; Cacna2d2<du-2J>/Cacna2d2<du-2J> PMID:11487633; 2 more
- Cacnb4 (calcium channel, voltage-dependent, beta 4 subunit): Cacnb4<lh>/Cacnb4<lh> PMID:12223573
- Cacng2: Cacng2<stg>/Cacng2<stg> PMID:2289471; Cacng2<stg>/Cacng2<stg> PMID:18753375; Cacng2<tm1.1Mwa>/Cacng2<tm1.1Mwa> PMID:20529126
- Calb1: Calb1<tm1Mpin>/Calb1<tm1Mpin> PMID:9037080; Calb1<tm1Mpin>/Calb1<+> PMID:9037080
- Camk2b: Camk2b<tm1Yelg>/Camk2b<tm1Yelg> PMID:19503086; Camk2b<tm1.1Ics>/Camk2b<tm1.1Ics> PMID:25127391
- Camk4: Camk4<tm1Arm>/Camk4<tm1Arm> PMID:11069976
- Camta1: Camta1<tm1.2Eno>/Camta1<tm1.2Eno> PMID:25049392
- Canx: Canx<tm1Den>/Canx<tm1Den> PMID:12370287; Canx<tm1.1Den>/Canx<tm1.1Den> PMID:12370287; Canx<Gt(KST286)Byg>/Canx<Gt(KST286)Byg> PMID:20400506
- Cbll: Cbll<Tg(Alb-KL)7-2Mhos>/Cbll<Tg(Alb-KL)7-2Mhos> PMID:16039563
- Cbln1: Cbln1<tm1Jim>/Cbln1<tm1Jim> PMID:16234806
- Ccr10: Ccr10/Cntnap1<tm1Bhat>/Ccr10/Cntnap1<tm1Bhat> PMID:11395000
- Cdh23: Cdh23<v-3J>/Cdh23<+> PMID:11750125; Cdh23<v-J>/Cdh23<v-J>
- Cdkn2c: Cdkn2c<tm1Yxi>/Cdkn2c<tm1Yxi> PMID:9744866
- Cers1: Cers1<to>/Cers1<to> PMID:15248193; Cers1<fln>/Cers1<fln> PMID:21625621; Cers1<fln>/Cers1<to> PMID:21625621
- Chp1: Chp1<vac>/Chp1<vac> PMID:23904602
- Cit: Cit<tm1Fdc>/Cit<tm1Fdc> PMID:11086988
- Clcc1 (chloride channel CLIC-like 1): Clcc1<m1J>/Clcc1<m1J> PMID:25698737
- Clcn1: Clcn1<m1Anu>/Clcn1<m1Anu>
- Cln8: Cln8<mnd>/Cln8<mnd> PMID:3783318
- Clp1: Clp1<tm1.1Pngr>/Clp1<tm1.1Pngr> PMID:23474986
- Cnp: Cnp<tm1(cre)Kan>/Cnp<tm1(cre)Kan> PMID:12590258
- Cntn1: Cntn1<tm1Brns>/Cntn1<tm1Brns> PMID:10595523; Cntn1<m1J>/Cntn1<m1J> PMID:22242131; Cntn1<usl>/Cntn1<usl>
- Cntnap1: Ccr10/Cntnap1<tm1Bhat>/Ccr10/Cntnap1<tm1Bhat> PMID:11395000; Cntnap1<tm1Bhat>/Cntnap1<tm1Bhat> PMID:16551741; Cntnap1<shm>/Cntnap1<shm> PMID:19816196; 5 more
- cod: cod/cod
- Coq8a: Coq8a<tm1.1Ics>/Coq8a<tm1.1Ics> PMID:27499294
- Cplx1: Cplx1<tm2Bros>/Cplx1<tm2Bros> PMID:11163241
- cri: cri/cri PMID:5031475
- Csf1r: Csf1r<tm1Ers>/Csf1r<+> PMID:25497733
- Cstb: Cstb<tm1Rm>/Cstb<tm1Rm> PMID:9806543; Cstb<tm1Rm>/Cstb<tm1Rm> PMID:12934064
- Ctnna2: Ctnna2<cdf>/Ctnna2<cdf> PMID:9060409
- Ctsa (cathepsin A): Ctsa<tm1Adz>/Ctsa<tm1Adz> PMID:7590240
- Ctsd: Ctsd<tm1Cptr>/Ctsd<tm1Cptr> PMID:7641679
- Dab1: Dab1<tm2Cpr>/Dab1<tm2Cpr> PMID:10959835; Dab1<tm1Cpr>/Dab1<tm2Cpr> PMID:10959835; Dab1<tm1.1Bwh>/Dab1<tm1.1Bwh> PMID:18029196; 2 more
- Dao: Dao<G181R>/Dao<G181R> PMID:15694926
- Dcc: Dcc<kanga>/Dcc<kanga> PMID:12451134; Dcc<kanga>/Dcc<tm1Wbg> PMID:12451134
- Dclk1: dcl/dcl
- Dnajc5: Dnajc5<tm1Sud>/Dnajc5<tm1Sud> PMID:16269331
- Dnm1: Dnm1<Ftfl>/Dnm1<Ftfl> PMID:20700442
- Dock3: Dock3<tm1Dasc>/Dock3<tm1Dasc> PMID:19129390
- Drd2: Drd2<tm1Low>/Drd2<tm1Low> PMID:10196569; Drd2<tm1Low>/Drd2<+> PMID:10196569
- Dst: Dst<dt-33J>/Dst<dt-33J>; Dst<dt-J>/Dst<dt-J> PMID:16087202; Dst<m1Btlr>/Dst<m1Btlr>; 1 more
- E2f5: E2f5<tm1Dli>/E2f5<tm1Dli> PMID:9553039
- Efnb3 (ephrin B3): Efnb3<lltw>/Efnb3<lltw>
- Egr3: Egr3<tm1Jmi>/Egr3<tm1Jmi> PMID:9731539
- Eif2b4: Eif2b4<tm1.1Vdk>/Eif2b4<tm1.1Vdk> PMID:26974157
- Eif2b5: Eif2b5<tm1.1Vdk>/Eif2b5<tm1.1Vdk> PMID:26974157
- Elp1: Elp1<tm1.2Id>/Elp1<tm1.2Id> PMID:22922231; Elp1<tm1.1Id>/Elp1<tm1.2Id> PMID:22922231
- En1 (engrailed 1): En1<tm1(Otx2)Wrst>/En1<+> PMID:10490025
- Epb41l3: Epb41l3<tm1.1Jglt>/Epb41l3<tm1.1Jglt> PMID:21966409
- Epm2a: Epm2a<tm1Kzy>/Epm2a<tm1Kzy> PMID:12019206
- Ercc1: Ercc1<tm1Jhjh>/Ercc1<tm1Jhjh> PMID:17183314
- Etv1: Etv1<tm1Tmj>/Etv1<tm1Tmj> PMID:10850491; Etv1<tm2Tmj>/Etv1<tm2Tmj> PMID:10850491
- F3: F3<tm1Gjb>/F3<tm1Gjb> PMID:9192667
- Fbxo41: Fbxo41<tm1(KOMP)Vlcg>/Fbxo41<tm1(KOMP)Vlcg> PMID:26063905
- Fgf14: Fgf14<tm1Dor>/Fgf14<tm1Dor> PMID:12123606
- Fuca1: Fuca1<tm1Tlub>/Fuca1<tm1Tlub> PMID:27491075
- Fzd4: Fzd4<tm1Nat>/Fzd4<tm1Nat> PMID:11425903
- Gal3st1: Gal3st1<tm1Kho>/Gal3st1<tm1Kho> PMID:11917099
- Galc: Galc<twi>/Galc<twi> PMID:16624958; Galc<twi-4J>/Galc<twi-4J>; Galc<m2Btlr>/Galc<m2Btlr>; 1 more
- gand: gand/gand
- Gfi1: Gfi1<tm1Sho>/Gfi1<tm1Sho> PMID:12441305
- Glb1: Glb1<tm1Adz>/Glb1<tm1Adz> PMID:9063740
- Glra1 (glycine receptor, alpha 1 subunit): Glra1<tm2.1Geh>/Glra1<tm2.1Geh>
- Gnaq: Gnaq<tm1Soff>/Gnaq<tm1Soff> PMID:9391157
- Gnas: Gnas<tm1Lsw>/Gnas<+> PMID:9671744
- Gnptab: Gnptab<nym>/Gnptab<nym> PMID:25107912
- Golga2: Golga2<tm1.2Baos>/Golga2<tm1.2Baos> PMID:28028212
- Grid2: Grid2<ho-Nancy>/Grid2<ho-Nancy> PMID:11672610; Grid2<Lc>/Grid2<ho-Nancy> PMID:12628171; Grid2<tpr>/Grid2<tpr> PMID:12752376; 15 more
- Grin1: Grin1<tm1Stl>/Grin1<tm1Stl> PMID:8313466
- Grm1: Grm1<tm1Crpl>/Grm1<tm1Crpl> PMID:7969468; Grm1<tm1Stl>/Grm1<tm1Stl> PMID:7954802; Grm1<rcw-2J>/Grm1<rcw-2J>; 8 more
- Gt(ROSA)26Sor: Gt(ROSA)26Sor<tm1(H1/tetO-RNAi:Fxn)Dhg>/Gt(ROSA)26Sor<+> PMID:29257745
- Hcn2: Hcn2<ap>/Hcn2<ap> PMID:19150498; Hcn2<tm1.2Lex>/Hcn2<tm1.2Lex> PMID:21903816; Hcn2<m1Btlr>/Hcn2<m1Btlr>
- Hexb: Hexb<tm1Grv>/Hexb<tm1Grv> PMID:8789434
- Hmbs: Hmbs<tm2Uam>/Hmbs<tm3Uam> PMID:8563760; Hmbs<tm1.1Rjde>/Hmbs<tm1.1Rjde> PMID:30615115
- Hprt1 (hypoxanthine phosphoribosyltransferase 1): Hprt1<tm1Detl>/Hprt1<tm1Detl> PMID:9413985; Hprt1<tm1Detl>/Y PMID:9413985
- Hsd17b4: Hsd17b4<tm1Baes>/Hsd17b4<tm1Baes> PMID:10748062
- Htra2: Htra2<tm1.2Hohj>/Htra2<tm1.2Hohj> PMID:25531304
- Hydin: Hydin<hy3>/Hydin<hy3> PMID:4784576
- Ifit2 (interferon-induced protein with tetratricopeptide repeats 2): Ifit2<tm1.1Gcs>/Ifit2<tm1.1Gcs> PMID:22615570
- inad: inad/inad PMID:15859351
- Inpp4a: Inpp4a<wbl>/Inpp4a<wbl> PMID:11683991
- Inpp5a: Inpp5a<Gt(OST50073)Lex>/Inpp5a<Gt(OST50073)Lex> PMID:26051944
- Ireb2: Ireb2<tm1Roua>/Ireb2<tm1Roua> PMID:11175792
- Itpa: Itpa<tm1Skmi>/Itpa<tm1Skmi> PMID:19498443
- Itpr1: Itpr1<tm1Tno>/Itpr1<tm1Tno> PMID:8538767
- jb: jb/jb
- Jhy (junctional cadherin complex regulator): Jhy<Tg(Dlk1-lacZ)#aJvs>/Jhy<Tg(Dlk1-lacZ)#aJvs> PMID:23906841
- Kcna1: Kcna1<tm1Tem>/Kcna1<tm1Tem> PMID:9736643
- Kcna2: Kcna2<Pgu>/Kcna2<Pgu> PMID:20696761; Kcna2<Pgu>/Kcna2<+> PMID:20696761
- Kcne1: Kcne1<pkr>/Kcne1<pkr> PMID:11003695
- Kcnj6: Kcnj6<wv>/Kcnj6<wv> PMID:11596045; Kcnj6<wv>/Kcnj6<wv> PMID:8081012
- Kcnma1: Kcnma1<tm1Ruth>/Kcnma1<tm1Ruth> PMID:15194823; Kcnma1<tm1Rwa>/Kcnma1<tm1Rwa> PMID:15184377
- Kcnn2: Kcnn2<bc-8J>/Kcnn2<bc-8J>; Kcnn2<bc-9J>/Kcnn2<bc-9J>; Kcnn2<bc-7J>/Kcnn2<bc-7J>
- Kcnv1: Kcnv1<vibe>/Kcnv1<vibe>
- Kif14: Kif14<tm1Tskk>/Kif14<tm1Tskk> PMID:23308235; Kif14<lag>/Kif14<lag> PMID:23308235
- Kif1a: Kif1a<tm1Noh>/Kif1a<tm1Noh> PMID:9548721
- Lama2: Lama2<dy>/Lama2<dy> PMID:16589799; Lama2<dy-6J>/Lama2<dy-6J>
- Lama4: Lama4<tm1Ktry>/Lama4<tm1Ktry> PMID:15814800
- Lmx1a: Lmx1a<dr-2J>/Lmx1a<dr-2J>; Lmx1a<dr-kjmi>/Lmx1a<dr-kjmi> PMID:17019651; Lmx1a<dr-6J>/Lmx1a<dr-6J> PMID:10444330
- Lpin2 (lipin 2): Lpin2<tm1Reue>/Lpin2<tm1Reue> PMID:22908270
- Map1a (microtubule-associated protein 1 A): Map1a<m1J>/Map1a<m1J> PMID:25788676
- Map1b: Map1b<tm1Rak>/Map1b<+> PMID:8577753
- Mapt: Mapt<tm1(Mecp2)Jae>/Mapt<tm1(Mecp2)Jae> PMID:15069197
- Matr3 (matrin 3): Matr3<em1Tcp>/Matr3<em1Tcp> PMID:33082323
- Mbp: Mbp<shi>/Mbp<shi> PMID:9010205; Mbp<shi-J>/Mbp<shi-J>
- Mecp2: Mecp2<tm1.1Jae>/Mecp2<+> PMID:11242118; Mecp2<tm1.1Bird>/Y PMID:20633611
- Mfsd2a: Mfsd2a<tm1Dls>/Mfsd2a<tm1Dls> PMID:23209793
- Micu1: Micu1<em#Fink>/Micu1<em#Fink> PMID:27477272
- Mirc33: Mirc33<tm1.1Wtsi>/Mirc33<tm1.1Wtsi> PMID:30346946
- Mirc35hg: Mirc35hg<Gt(D016D06)Wrst>/Mirc35hg<Gt(D016D06)Wrst> PMID:23341629
- Morc2a: Morc2a<em1Snupy>/Morc2a<+> PMID:34695197
- mp95H: mp95H/mp95H PMID:27534441
- mpc244H: mpc244H/mpc244H PMID:27534441
- Mpz: Mpz<tm3.1Wra>/Mpz<tm3.1Wra> PMID:22689911; Mpz<m1Btlr>/Mpz<m1Btlr>
- Msi1: Msi1<tm1Okn>/Msi1<tm1Okn> PMID:12407178
- Mtmr9: Mtmr9<tm1Wum>/Mtmr9<+> PMID:22056831
- Myh10 (myosin, heavy polypeptide 10, non-muscle): Myh10<tm3Rsad>/Myh10<tm3Rsad> PMID:15034141
- Myo15a: Myo15a<m2Btlr>/Myo15a<m2Btlr>
- Myo5a: Myo5a<d-n>/Myo5a<d-n> PMID:21508232; Myo5a<d-l32J>/Myo5a<d-l32J>; Myo5a<d-l33J>/Myo5a<d-l33J>; 3 more
- Myo9a (myosin IXa): Myo9a<em1Atuf>/Myo9a<em1Atuf> PMID:33412162
- nad: nad/nad PMID:16542671
- Napb: Napb<tm1Bros>/Napb<tm1Bros> PMID:21040848
- nd: nd/nd
- Ndufs4: Ndufs4<tm1.1Rpa>/Ndufs4<tm1.1Rpa> PMID:18396137; Ndufs4<tm1.1Rpa>/Ndufs4<tm1.1Rpa> PMID:20534480; Ndufs4<tm1.1Rpa>/Ndufs4<tm1.1Rpa> PMID:22653057
- Neurod1: Neurod1<tm1Mjts>/Neurod1<tm1Mjts> PMID:10639171
- Neurod2: Neurod2<tm1Tap>/Neurod2<tm1Tap> PMID:11356028
- Neurod4: Neurod4<tm1Kag>/Neurod4<tm1Kag> PMID:11032813
- Nfix: Nfix<tm1Aes>/Nfix<tm1Aes> PMID:17353270
- Ngfr: Ngfr<tm1Gdc>/Ngfr<tm1Gdc> PMID:11559852
- Ninj1: Ninj1<tm1Gto>/Ninj1<tm1Gto> PMID:24347169
- Nlk: Nlk<tm1Tbo>/Nlk<tm1Tbo> PMID:11745377
- nmf127: nmf127/nmf127
- nmf148: nmf148/nmf148
- nmf242: nmf242/nmf242
- nmf313: nmf313/nmf313
- nmf347: nmf347/nmf347
- Notch3: Notch3<tm1.1Dwr>/Notch3<tm1.1Dwr> PMID:21940951; Notch3<tm1.1Dwr>/Notch3<+> PMID:21940951
- Npc1: Npc1<nmf164>/Npc1<nmf164> PMID:22048958; Npc1<spm>/Npc1<spm> PMID:7202025; Npc1<m1N>/Npc1<m1N> PMID:22048958; 3 more
- Npc2: Npc2<tm1Plob>/Npc2<tm1Plob> PMID:15071184
- nr: nr/nr PMID:1196386
- Ntf3: Ntf3<tm1Jae>/Ntf3<tm1Jae> PMID:7514502; Ntf3<tm1Mpin>/Ntf3<tm1Mpin> PMID:8789944; Ntf3<tm1Tojo>/Ntf3<tm1Tojo> PMID:7712171
- nur13: nur13/nur13 PMID:12955145
- nur19: nur19/nur19 PMID:12955145
- nur34: nur34/nur34
- nur52: nur52/nur52
- Opa1: Opa1<tm1.1Geno>/Opa1<+> PMID:23250881
- Oxr1: Oxr1<tm1a(EUCOMM)Wtsi>/Oxr1<tm1a(EUCOMM)Wtsi> PMID:26668325
- Pcdh15: Pcdh15<av-2J>/Pcdh15<av-2J> PMID:11124469; Pcdh15<m5Btlr>/Pcdh15<m5Btlr>
- Pex10 (peroxisomal biogenesis factor 10): Pex10<m1Nisw>/Pex10<m1Nisw> PMID:25176044
- Pfdn5: Pfdn5<nmf5a>/Pfdn5<nmf5a> PMID:20956523
- Phyh: Phyh<tm1Safe>/Phyh<tm1Safe> PMID:19004801
- Pitpna (phosphatidylinositol transfer protein, alpha): Pitpna<tm1Vab>/Pitpna<tm1Vab> PMID:12788952; Pitpna<Gt(OST1152)Lex>/Pitpna<Gt(OST1152)Lex> PMID:12788952
- Pitrm1: Pitrm1<tm1a(KOMP)Wtsi>/Pitrm1<+> PMID:26697887
- Pla2g6: Pla2g6<tm1Tsu>/Pla2g6<tm1Tsu> PMID:18305254; Pla2g6<m1Sein>/Pla2g6<m1Sein> PMID:19893029
- Plaa: Plaa<em1Pmi>/Plaa<em1Pmi> PMID:28413018
- Plcb4: Plcb4<tm1Hssh>/Plcb4<tm1Hssh> PMID:9305844; Plcb4<tm1Dwu>/Plcb4<tm1Dwu> PMID:9861037
- Plp1: Plp1<tm1Kan>/? PMID:11872612
- Plxna2: Plxna2<nmf454>/Plxna2<nmf454> PMID:18327254
- Pmp22: Pmp22<Tr-2J>/Pmp22<+>
- pogo: pogo/pogo PMID:11252176
- Pole4: Pole4<tm1(KOMP)Vlcg>/Pole4<tm1(KOMP)Vlcg> PMID:29754823
- Polr3gl: Polr3gl<tm1Rgr>/Polr3gl<tm1Rgr> PMID:32576691
- Ppt2: Ppt2<tm1Hof>/Ppt2<tm1Hof> PMID:14528005
- Prkab1 (protein kinase, AMP-activated, beta 1 non-catalytic subunit): Prkab1<Gt(RRR454)Byg>/Prkab1<Gt(RRR454)Byg> PMID:19217427
- Prkcg: Prkcg<em1Jpka>/Prkcg<em1Jpka> PMID:33478986; Prkcg<em1Jpka>/Prkcg<+> PMID:33478986
- Prnp: Prnp<tm1Miy>/Prnp<tm1Miy> PMID:8606772; Prnp<tm2.1Cwe>/Prnp<tm2.1Cwe> PMID:11179214; Prnp<tm2Rcm>/Prnp<tm2Rcm> PMID:10525406; 3 more
- Psap: Psap<tm1Juma>/Psap<tm1Juma> PMID:15345707; Psap<tm1Suz>/Psap<tm1Suz> PMID:8776585; Psap<tm1Ggb>/Psap<tm1Ggb> PMID:17353235; 3 more
- Psma5: Psma5<m1Btlr>/Psma5<m1Btlr> PMID:34142127
- Qki (quaking, KH domain containing RNA binding): Qki<e5>/Qki<e5> PMID:16245024
- Rab18: Rab18<m1Hongc>/Rab18<m1Hongc> PMID:25779931
- Reln: Reln<rl-5J>/Reln<rl-5J>; Reln<rl>/Reln<rl> PMID:4644329; Reln<rl-7J>/Reln<rl-7J>; 5 more
- Rgsc1243: Rgsc1243/Rgsc1243<+>
- Rgsc1479: Rgsc1479/Rgsc1479<+>
- Rgsc612: Rgsc612/Rgsc612<+>
- Rgsc651: Rgsc651/Rgsc651<+>
- Rgsc654: Rgsc654/Rgsc654<+>
- Rgsc718: Rgsc718/Rgsc718<+>
- Rhbdf1: Rhbdf1<tm1.1Mfm>/Rhbdf1<tm1.1Mfm> PMID:23969955
- Rnd3: Rnd3<Gt(OST364657)Lex>/Rnd3<Gt(OST364657)Lex> PMID:21552537
- Rnu2-8: Rnu2-8<nmf291>/Rnu2-8<nmf291> PMID:22265417
- Robo3: Robo3<m1J>/Robo3<m1J>
- Rora: Rora<sg>/Rora<sg> PMID:13912552; Rora<tm1Mba>/Rora<tm1Mba> PMID:9520475; Rora<tmgc26>/Rora<tmgc26> PMID:20722722
- Rpl27a (ribosomal protein L27A): Rpl27a<Sfa>/Rpl27a<+> PMID:21674502
- Rreb1: Rreb1<Sao>/Rreb1<Sao>; Rreb1<Sao>/Rreb1<Sao> PMID:38198538
- Runx3 (runt related transcription factor 3): Runx3<tm1Yg>/Runx3<tm1Yg> PMID:12093746; Runx3<tm3.1Yg>/Runx3<tm3.1Yg> PMID:19233693; Runx3<tm1Yg>/Runx3<tm1Yg> PMID:28829946
- Scn1a: Scn1a<tm1Wac>/Scn1a<tm1Wac> PMID:16921370; Scn1a<tm2.2Kzy>/Scn1a<tm2.2Kzy> PMID:23922229
- Scn1b: Scn1b<tm1Isom>/Scn1b<tm1Isom> PMID:15102918; Scn1b<tm2.1Isom>/Scn1b<tm2.1Isom> PMID:17868089
- Scn8a: Scn8a<7J>/Scn8a<7J>; Scn8a<med-J>/Scn8a<med-J> PMID:18791226; Scn8a<nur14>/Scn8a<nur14> PMID:19261867; 5 more
- Scyl1 (SCY1-like 1 (S. cerevisiae)): Scyl1<m1Btlr>/Scyl1<m1Btlr>
- Selenop: Selenop<tm1Kohr>/Selenop<tm1Kohr> PMID:12521380
- Shc1: Shc1<tm4Paw>/Shc1<tm4Paw> PMID:17626887; Shc1<tm7Paw>/Shc1<tm7Paw> PMID:17626887
- shmy: shmy<2J>/shmy<2J>; shmy<3J>/shmy<3J>
- Sil1: Sil1<Gt(RST462)Byg>/Sil1<Gt(RST462)Byg> PMID:16116427; Sil1<wz>/Sil1<wz> PMID:16116427; Sil1<Gt(RST462)Byg>/Sil1<wz> PMID:16116427; 1 more
- Skor2: Skor2<Tn(sb-Tyr)1799B.CA7BOve>/Skor2<Tn(sb-Tyr)1799B.CA7BOve>
- Slc12a2: Slc12a2<tm1Bhk>/Slc12a2<tm1Bhk> PMID:10683373; Slc12a2<tm2Bhk>/Slc12a2<tm2Bhk> PMID:10683373
- Slc12a6: Slc12a6<gaxp>/Slc12a6<gaxp> PMID:18343091
- Slc19a2: Slc19a2<tm1Gelb>/Slc19a2<tm1Gelb> PMID:12393806
- Slc25a46: Slc25a46<atc>/Slc25a46<atc> PMID:28376086
- Slc2a1: Slc2a1<Rgsc200>/Slc2a1<+> PMID:31399478
- Slc38a3: Slc38a3<m1Ingm>/Slc38a3<m1Ingm> PMID:26490457
- Slc4a2: Slc4a2<tm1Ges>/Slc4a2<tm1Ges> PMID:15123620
- Slc6a1: Slc6a1<tm1Mlit>/Slc6a1<tm1Mlit> PMID:16683252
- Slc7a10: Slc7a10<tm1Dgen>/Slc7a10<tm1Dgen> PMID:16026768
- Slc9a1 (solute carrier family 9 (sodium/hydrogen exchanger), member 1): Slc9a1<tm1Smb>/Slc9a1<tm1Smb> PMID:10199808; Slc9a1<swe>/Slc9a1<swe> PMID:9335342
- Slc9a6 (solute carrier family 9 (sodium/hydrogen exchanger), member 6): Slc9a6<tm1Dgen>/Y PMID:26515654
- Smpd1: Smpd1<tm1Esc>/Smpd1<tm1Esc> PMID:7670466; Smpd1<tm1Wst>/Smpd1<tm1Wst> PMID:7600574
- Snap25: Snap25<Bdr>/Snap25<+> PMID:17283335
- Sod2: Sod2<tm1Cje>/Sod2<tm1Cje> PMID:9462746; Sod2<tm1Cje>/Sod2<tm1Cje> PMID:11677043
- Spg11: Spg11<Gt(EUCE0085f05)Hmgu>/Spg11<Gt(EUCE0085f05)Hmgu> PMID:26284655
- Sptbn2: Sptbn2<tm1Mjac>/Sptbn2<tm1Mjac> PMID:20371805; Sptbn2<Gt(XK442)Byg>/Sptbn2<Gt(XK442)Byg> PMID:20231455
- Sptbn4: Sptbn4<Gt(ROSABetageo)62Sor>/Sptbn4<Gt(ROSABetageo)62Sor> PMID:11807096; Sptbn4<qv-10J>/Sptbn4<qv-10J>; Sptbn4<qv>/Sptbn4<qv>
- Sptssb: Sptssb<Tvrm122>/Sptssb<Tvrm122> PMID:26438849
- Srrm3: Srrm3<Gt(IST12726F8)Tigm>/Srrm3<Gt(IST12726F8)Tigm> PMID:30995482
- ssl: ssl/ssl
- Stard9: Stard9<em#Kvau>/Stard9<em#Kvau> PMID:36861884
- Stk36: Stk36<tm1Fjs>/Stk36<tm1Fjs> PMID:16055717
- Stmb: Stmb/Stmb<+>
- Stub1: Stub1<tm1Atak>/Stub1<tm1Atak> PMID:16111477; Stub1<tm1Cpat>/Stub1<tm1Cpat> PMID:24113144
- Stx1b: Stx1b<tm1.1Sud>/Stx1b<tm1.1Sud> PMID:18703708
- Sult4a1: Sult4a1<em1Uab>/Sult4a1<em1Uab> PMID:29109113; Sult4a1<em2Uab>/Sult4a1<em2Uab> PMID:29109113
- Sun1: Sun1<tm1.1Ktj>/Sun1<tm1.1Ktj> PMID:26035387
- Synj1: Synj1<tm1Pdc>/Synj1<tm1Pdc> PMID:10535736
- Syt2: Syt2<m1Ingm>/Syt2<m1Ingm> PMID:16642042; Syt2<m1Btlr>/Syt2<m1Btlr>
- Tbp: Tbp<tm1.1Xjl>/Tbp<+> PMID:24462098
- Thpr: Thpr/Thpr<+>
- tip: tip/tip
- Tmco1: Tmco1<em1Smoc>/Tmco1<em1Smoc> PMID:27212239
- Tmem176b: Tmem176b<tm1Tto>/Tmem176b<tm1Tto> PMID:16814752
- Tpp1: Tpp1<tm1Plob>/Tpp1<tm1Plob> PMID:15483130; Tpp1<tm1Dgen>/Tpp1<tm1Dgen>; Tpp1<tm1Plob>/Tpp1<tm1Plob> PMID:18343701; 1 more
- Trim2: Trim2<Gt(IRESBetageo)11Pgr>/Trim2<Gt(IRESBetageo)11Pgr> PMID:18687884
- Trms: Trms/Trms<+>
- Trp53: Trp53<tm1.1Manf>/Trp53<tm1.1Manf> PMID:24013501
- tsl: tsl/tsl
- Ttl: Ttl<tm1Wehl>/Ttl<tm1Wehl> PMID:15899979
- Ttpa: Ttpa<tm1Hsz>/Ttpa<tm1Hsz> PMID:11752462
- Tubb4a: Tubb4a<em1Avan>/Tubb4a<em1Avan> PMID:32463361; Tubb4a<Jit>/Tubb4a<Jit> PMID:35171680; Tubb4a<Jit>/Tubb4a<+> PMID:35171680
- Uchl1: Uchl1<gad>/Uchl1<gad> PMID:11555633; Uchl1<gad-2J>/Uchl1<gad-2J>
- Ugt1a2: Ugt1<tm1.1Afmu>/Ugt1<tm1.1Afmu> PMID:22094718
- Ugt8a (UDP galactosyltransferase 8A): Ugt8a<tm1Pop>/Ugt8a<tm1Pop> PMID:8706126
- Unc5c: Unc5c<rcm>/Unc5c<rcm> PMID:1401878; Unc5c<rcmTg(Ucp)1.23Kz>/Unc5c<rcmTg(Ucp)1.23Kz> PMID:9126743; Unc5c<rcmTg(Tert)5Hwl>/Unc5c<rcmTg(Tert)5Hwl> PMID:14562603; 1 more
- uns: uns/uns
- Usp14: Usp14<ax-J>/Usp14<ax-J> PMID:5855800; Usp14<ax-J>/Usp14<ax-J> PMID:24358326
- Vac14: Vac14<ingls>/Vac14<ingls>
- Vipr1: Vipr1<tm1Dgen>/Vipr1<tm1Dgen>
- Wdr81: Wdr81<nur5>/Wdr81<nur5> PMID:23595742; Wdr81<m1Btlr>/Wdr81<m1Btlr>
- Wnt1: Wnt1<tm1Mrc>/Wnt1<tm1Mrc> PMID:2202907; Wnt1<sw>/Wnt1<sw>
- Zfp423: Zfp423<nur12>/Zfp423<nur12> PMID:12955145; Zfp423<tm1.2Ngc>/Zfp423<tm1.2Ngc> PMID:16943432; Zfp423<nur12>/Zfp423<nur12> PMID:17151198; 3 more
- Zfp597: Zfp597<tm1Hnawa>/Zfp597<+> PMID:19968752
- Zfyve26: Zfyve26<tm1.1Cahb>/Zfyve26<tm1.1Cahb> PMID:24367272
- Zic1: Zic1<tm1Jaru>/Zic1<tm1Jaru> PMID:9412507; Zic1/Zic4<tm1Kjmi>/Zic1<+> PMID:15338008
- Zic4: Zic1/Zic4<tm1Kjmi>/Zic4<+> PMID:15338008
